muscle cell of abdominal 6 dorsal oblique muscle 2
Drosophila melanogaster, FlyBase phenotype annotations (phenotypic class, or the anatomical structure affected)

Any muscle cell (FBbt:00005074) that is part of some abdominal 6 dorsal oblique muscle 2 (FBbt:00058682).

Identifier: FBbt:00000875
Synonyms: A6 DO2 cell
Parent terms: is a muscle cell of A1-7 dorsal oblique muscle 2; is a abdominal 6 dorsal oblique muscle cell; part of abdominal 6 dorsal oblique muscle 2

Genes whose perturbation gives this phenotype (2):
- numb (numb): numb<unspecified> PMID:9739121; numb<15> PMID:16139215
- Dr (Drop): Dr<Δ68> PMID:9486795
